GO term: GABA-ergic synapse
Species: Xenopus tropicalis
Database: Gene Ontology annotations
Description: A synapse that uses GABA as a neurotransmitter. These synapses are typically inhibitory.
Identifier: GO:0098982
Parent terms: is a synapse
Aspect: cellular component
Evidence codes: IBA biological aspect of ancestor; IEA electronic annotation

Genes annotated directly (1):
- igsf9b (immunoglobulin superfamily member 9B): located in, IEA

Genes annotated directly: is active in, IBA (17):
pclo LOC100490720 gabrr3 gabrd LOC116410948 LOC100496398 slitrk3 gabrr1 gabrb2 LOC101735178 gabrb1 ptpro LOC100486148 gabrb3 slitrk1 gabrp bsn
